citrate:succinate antiporter activity
Mus musculus, Gene Ontology annotations

Enables the transfer of a solute or solutes from one side of a membrane to the other according to the reaction: citrate(out) + succinate(in) = citrate(in) + succinate(out).

Identifier: GO:0015515
Parent terms: is a succinate transmembrane transporter activity; is a antiporter activity; is a citrate secondary active transmembrane transporter activity
Aspect: molecular function
Evidence codes: ISO sequence orthology; ISS sequence or structural similarity

Genes annotated directly (1):
- Slc25a1 (solute carrier family 25 (mitochondrial carrier, citrate transporter), member 1): enables, ISS; ISO
